Organism: Homo sapiens
Source: Enrichr library lncHUB lncRNA Co-Expression
Set type: genes whose expression correlates most with the named gene across public RNA-seq samples
Resource: https://amp.pharm.mssm.edu/lnchub/

Genes (100):
- ADAD1 (adenosine deaminase domain containing 1)
- ASNSD1 (asparagine synthetase domain containing 1)
- B3GALT1 (beta-1,3-galactosyltransferase 1)
- C1D (C1D nuclear receptor corepressor)
- CCDC167 (coiled-coil domain containing 167)
- CENPQ (centromere protein Q)
- CGB1 (chorionic gonadotropin subunit beta 1)
- CGB2 (chorionic gonadotropin subunit beta 2)
- CGB3 (chorionic gonadotropin subunit beta 3)
- CGB5 (chorionic gonadotropin subunit beta 5)
- CIAO1 (cytosolic iron-sulfur assembly component 1)
- CIAPIN1 (cytokine induced apoptosis inhibitor 1)
- COA5 (cytochrome c oxidase assembly factor 5)
- COMMD8 (COMM domain containing 8)
- COX7B2 (cytochrome c oxidase subunit 7B2)
- CSAG1 (chondrosarcoma associated gene 1)
- CSAG2 (CSAG family member 2)
- CSAG3 (CSAG family member 3)
- CT47A1 (cancer/testis antigen family 47 member A1)
- CT47A10 (cancer/testis antigen family 47 member A10)
- CT47A11 (cancer/testis antigen family 47 member A11)
- CT47A12 (cancer/testis antigen family 47 member A12)
- CT47A2 (cancer/testis antigen family 47 member A2)
- CT47A3 (cancer/testis antigen family 47 member A3)
- CT47A4 (cancer/testis antigen family 47 member A4)
- CT47A5 (cancer/testis antigen family 47 member A5)
- CT47A6 (cancer/testis antigen family 47 member A6)
- CT47A7 (cancer/testis antigen family 47 member A7)
- CT47A8 (cancer/testis antigen family 47 member A8)
- CT47A9 (cancer/testis antigen family 47 member A9)
- CT47B1 (cancer/testis antigen family 47 member B1)
- DCAF8L2 (DDB1 and CUL4 associated factor 8 like 2)
- EXTL2 (exostosin like glycosyltransferase 2)
- FKBP1B (FKBP prolyl isomerase 1B)
- GAS2 (growth arrest specific 2)
- GCK (glucokinase)
- GEMIN6 (gem nuclear organelle associated protein 6)
- HBE1 (hemoglobin subunit epsilon 1)
- HMCN1 (hemicentin 1)
- HSF2BP (heat shock transcription factor 2 binding protein)
- HTRA2 (HtrA serine peptidase 2)
- IGFBP2 (insulin like growth factor binding protein 2)
- IGSF11 (immunoglobulin superfamily member 11)
- IL13 (interleukin 13)
- ITPRIPL1 (ITPRIP like 1)
- KLRC1 (killer cell lectin like receptor C1)
- KRTAP20-4 (keratin associated protein 20-4)
- LBX2 (ladybird homeobox 2)
- LRRC40 (leucine rich repeat containing 40)
- LYRM4 (LYR motif containing 4)
- MAGEA12 (MAGE family member A12)
- MAGEA2 (MAGE family member A2)
- MAGEA2B (MAGE family member A2B)
- MAGEC1 (MAGE family member C1)
- MAGEC2 (MAGE family member C2)
- MED31 (mediator complex subunit 31)
- METTL2B (methyltransferase 2B, tRNA N3-cytidine)
- MRPL1 (mitochondrial ribosomal protein L1)
- MRPL35 (mitochondrial ribosomal protein L35)
- MRPS28 (mitochondrial ribosomal protein S28)
- NAA11 (N-alpha-acetyltransferase 11, NatA catalytic subunit)
- NDUFAF5 (NADH:ubiquinone oxidoreductase complex assembly factor 5)
- NIF3L1 (NGG1 interacting factor 3 like 1)
- NT5C3B (5'-nucleotidase, cytosolic IIIB)
- OR51B2 (olfactory receptor family 51 subfamily B member 2)
- OR51B4 (olfactory receptor family 51 subfamily B member 4)
- OR51B5 (olfactory receptor family 51 subfamily B member 5)
- PAGE2 (PAGE family member 2)
- PAGE2B (PAGE family member 2B)
- PAGE5 (PAGE family member 5)
- PANX3 (pannexin 3)
- POLR1B (RNA polymerase I subunit B)
- PPP4R3C (protein phosphatase 4 regulatory subunit 3C)
- PRADC1 (protease associated domain containing 1)
- RELN (reelin)
- RNF157 (ring finger protein 157)
- RPL31 (ribosomal protein L31)
- RPS18 (ribosomal protein S18)
- SLC35B4 (solute carrier family 35 member B4)
- SMO (smoothened, frizzled class receptor)
- SOX5 (SRY-box transcription factor 5)
- SPRY2 (sprouty RTK signaling antagonist 2)
- TARBP2 (TARBP2 subunit of RISC loading complex)
- TEX29 (testis expressed 29)
- TIMM8B (translocase of inner mitochondrial membrane 8 homolog B)
- TIPIN (TIMELESS interacting protein)
- TMPO (thymopoietin)
- TSPY1 (testis specific protein Y-linked 1)
- TSPY10 (testis specific protein Y-linked 10)
- TSPY2 (testis specific protein Y-linked 2)
- TSPY3 (testis specific protein Y-linked 3)
- TSPY4 (testis specific protein Y-linked 4)
- TSPY8 (testis specific protein Y-linked 8)
- TSPY9 (testis specific protein Y-linked 9)
- TSPYL6 (TSPY like 6)
- TTL (tubulin tyrosine ligase)
- WDR12 (WD repeat domain 12)
- XAGE5 (X antigen family member 5)
- XCL2 (X-C motif chemokine ligand 2)
- ZC3HC1 (zinc finger C3HC-type containing 1)

Set: B3GALT1-AS1
